Organism: Canis lupus familiaris
Source: Gene Ontology annotations
Aspect: molecular function
Evidence codes: IEA electronic annotation

Genes annotated directly (1):
- LIFR (LIF receptor subunit alpha): contributes to, IEA

GO term: leukemia inhibitory factor receptor activity
Combining with leukemia inhibitory factor (LIF) and transmitting the signal from one side of the membrane to the other to initiate a change in cell activity.
Identifier: GO:0004923
Synonyms: LIF receptor activity
Parent terms: is a ciliary neurotrophic factor receptor activity
